Disease: hemangioma
Species: Homo sapiens
Database: Alliance of Genome Resources disease annotations
Description: A cardiovascular organ benign neoplasm that has material basis in endothelial cells that line blood vessels and is characterized by increased number of normal or abnormal vessels filled with blood.
Identifier: DOID:255
Synonyms: angioma; chorangioma; chorangiomas; hemangiomas
Parent terms: is a cell type benign neoplasm; is a cardiovascular organ benign neoplasm; is a Vascular Tissue Neoplasms
Child terms with annotated genes: Cowden syndrome 1 (1); Sturge-Weber syndrome (4); arteriovenous malformation (36); capillary hemangioma (17); skin hemangioma (1); cavernous hemangioma (19); central nervous system hemangioma (19); hemangioblastoma (10)
Evidence codes: IEP expression pattern

Associated genes (2):
- SLC2A1 (solute carrier family 2 member 1): marker, IEP PMID:10665907
- MMP2 (matrix metallopeptidase 2): marker, IEP PMID:19821096

Further genes annotated to more specific terms (66):
- RNF213 (ring finger protein 213)
- DES (desmin)
- KRAS (KRas proto-oncogene, GTPase)
- MMP3 (matrix metallopeptidase 3)
- NOTCH4 (notch receptor 4)
- KRIT1 (KRIT1 ankyrin repeat containing)
- CDC42BPG (CDC42 binding protein kinase gamma)
- STK24 (serine/threonine kinase 24)
- TIMP4 (TIMP metallopeptidase inhibitor 4)
- FLT1 (fms related receptor tyrosine kinase 1)
- ANTXR1 (ANTXR cell adhesion molecule 1)
- MIR486-1 (microRNA 486-1)
- DLL4 (delta like canonical Notch ligand 4)
- CCN1 (cellular communication network factor 1)
- SARS1 (seryl-tRNA synthetase 1)
- PTGIS (prostaglandin I2 synthase)
- MAP3K3 (mitogen-activated protein kinase kinase kinase 3)
- GLMN (glomulin)
- MIR193A (microRNA 193a)
- FLT4 (fms related receptor tyrosine kinase 4)
- MIR34A (microRNA 34a)
- FN1 (fibronectin 1)
- CCM2 (CCM2 scaffold protein)
- CDC42BPB (CDC42 binding protein kinase beta)
- STK26 (serine/threonine kinase 26)
- PON1 (paraoxonase 1)
- ACKR1 (atypical chemokine receptor 1 (Duffy blood group))
- ANGPT2 (angiopoietin 2)
- PITPNM3 (PITPNM family member 3)
- RASA1 (RAS p21 protein activator 1)
- KDR (kinase insert domain receptor)
- VHL (von Hippel-Lindau tumor suppressor)
- CCND1 (cyclin D1)
- CDC42 (cell division cycle 42)
- PIK3CA (phosphatidylinositol-4,5-bisphosphate 3-kinase catalytic subunit alpha)
- VHLL (VHL like)
- EPAS1 (endothelial PAS domain protein 1)
- ACE (angiotensin I converting enzyme)
- MIR10A (microRNA 10a)
- MMP9 (matrix metallopeptidase 9)
- MIR210 (microRNA 210)
- HEY1 (hes related family bHLH transcription factor with YRPW motif 1)
- VEGFA (vascular endothelial growth factor A)
- MAP2 (microtubule associated protein 2)
- LEMD3 (LEM domain containing 3)
- SMAD9 (SMAD family member 9)
- IL6 (interleukin 6)
- NAGA (alpha-N-acetylgalactosaminidase)
- ARRB1 (arrestin beta 1)
- SLC18A1 (solute carrier family 18 member A1)
- RBP4 (retinol binding protein 4)
- EIF2AK4 (eukaryotic translation initiation factor 2 alpha kinase 4)
- ENG (endoglin)
- TEK (TEK receptor tyrosine kinase)
- GNAQ (G protein subunit alpha q)
- ARRB2 (arrestin beta 2)
- STK25 (serine/threonine kinase 25)
- COL1A1 (collagen type I alpha 1 chain)
- NOS3 (nitric oxide synthase 3)
- FGF2 (fibroblast growth factor 2)
- PTEN (phosphatase and tensin homolog)
- CXCR4 (C-X-C motif chemokine receptor 4)
- PDCD10 (programmed cell death 10)
- CDC42BPA (CDC42 binding protein kinase alpha)
- MIR214 (microRNA 214)
- ACVRL1 (activin A receptor like type 1)
